# NIPBL (NIPBL cohesin loading factor) (part 6 of 7)

Organism: Homo sapiens
Source: GTRD 20.06
Method: at least one ChIP-seq meta-cluster of the factor in the promoter, -1000 to +100 bp from the transcription start site

Bound genes, continued:
DTNBP1, NGLY1, HMGN1P33, ADNP, TBC1D4, TLE1-DT, COX16, ENSG00000267370, LIPT2, ZNF282, ENSG00000231188, RSRC1, GPR132, NKIRAS2, TAS2R42, CCDC171, AC062015.1, NADSYN1, ZNF354A, ZNF512B, PDCD1, ACY1, LRRC49, PPP1R12A-AS1, SNORA81,
ENSG00000221990, PYGO2, LACTB2, LRRC45, STOX1, ZNF771, EPN2, PTPN13, RNA5SP528, ENSG00000255883, EVA1C, AGO1, BLNK, ZUP1, BOD1, AL356055.1, MET, THAP3, ZNF605, AC020743.1, MIR1302-3, ENSG00000214549, POLR3B, UFC1, RPS29P20,
ENSG00000221514, MIEN1, MNAT1, AC006504.7, BMP8A, IGHV5-78, SMC4, ENSG00000253779, ENSG00000228903, RNF26, RNU6-74P, GRIK2, ISCA2, ZNF470, RUVBL1, CAAP1, ZNF544, SLC12A2-DT, TXNDC9, AJ003147.2, PRP4K, CRYGS, MAP3K13, CASKIN2, TPD52L2,
LRRC47, ENSG00000203546, RN7SKP52, PPP3CB, OBSCN-AS1, USP6NL-AS1, LARGE1, PYCARD, MSL3, ADGRE5, NDUFAF1, ENSG00000271350, TTC14-DT, DCLRE1C, KLHL28, THRA, COQ8A, KIAA0232, RNVU1-31, KIAA0319, MIR4733HG, COL6A2, ARPC5L, LRRC37A3, Vault-3,
RN7SL487P, UBE4A, ASRGL1, AOPEP, COXFA4, RPLP0P12, ARX, MAPK9, ANKHD1-DT, MFN1, NCLN, RGS20, ERV3-1, RNU6-700P, ZNF585A, NDUFS4, EVI5L, H2AC20, AL645941.1, C7orf57, WRNIP1, HOOK3, FNDC5, AP003117.1, PIK3R4,
ZFP64, PPARD, MC4R, SLC4A7, CER1, ACOT9, RCL1, FBXO24, ENSG00000272969, NORAD, TPI1P2, EPG5, CSNK1E, PRPS1, PCYOX1, ENSG00000260219, STC2, KBTBD6, TRAJ13, ENSG00000248640, LITAF, HNRNPUL1, DAD1, ENSG00000234017, AC005618.1,
FAM3C, ENSG00000197536, S100A1, MEST, MOB1A, AHCYL2, OTULIN-DT, CNIH1, ENSG00000214900, XYLB, FZD1, PLAAT4, UFD1, WDR73, TMEM126B, GRHL1, ENSG00000228432, ARL14EP, BSN, DDR1, RIDA, DNASE2, NFE2L1, ACTR10, ARL4A,
VAMP3, HEMGN, GPS1, SHOC1, PLLP, KAT2B, ZSCAN26, SNORD45C, ACADSB, KATNAL2, SCFD2, ZKSCAN8, SMIM13, MMP11, ZNF189, VPS33B, INPP5D, ZNF10, TRIM16, RAB39B, ROMO1, R3HCC1L, TM7SF2, AC016405.2, ENSG00000255819,
NOTCH1, RELA, ZEB1-AS1, LIN52, AL596094.1, MACROD1, ANKRD26P4, TEX10, RNF13, ANKRD10, TAF1A-AS1, MED28, PLEKHA5, CCAR1, LOC729532, TFEC, DMWD, SRP54, HMGCS1, ACKR2, ZFP69, SUPT6H, ENSG00000240063, SIX2, FIRRM,
SDHB, LOC101927575, PTPN2, UPP1, PEPD, AC114760.2, ADTRP, QARS1, MIR4643, METTL25, TMEM243, DNM1L, AC111170.1, ANKRD1, KCNN3, CKMT2-AS1, LINC02762, TADA2B, TRIM14, TLCD3A, PRKCI, SLC25A17, USP46-DT, TNKS2-DT, EMC9,
FAT2, DGKB, MOCS2, SNW1, ENSG00000250076, ENSG00000213999, DIP2C, ENSG00000235045, CNTN5, PSMA3, B3GNT4, SNHG31, MIR4734, GGPS1, MIR7-3, WDR81, IMPA1, MIR193BHG, FAR2, ENSG00000260498, BTBD7, PSEN2, RASSF1-AS1, TNFSF9, ST3GAL2,
ORC1, AC006249.1, DIS3L-AS1, ZNF146, TOR3A, NPPA, UPK2, FBXO28, ZNF780A, ENSG00000273270, TBC1D9-AS1, AC010997.3, HES4, PEX5, GPRIN3, PFN1, ADGRL1-AS1, HECW1-IT1, NEK3, PARP4, AC012313.9, RNF19A, LINC-PINT, VN1R76P, LCLAT1,
ENSG00000269646, CHD1, SEC23B, HSPA8, BCAT2, DHX37, SOX2-OT, TSEN54, ENSG00000256943, CXXC5, C15orf61, WRAP53, ENSG00000176933, CFAP46, PEX26, SP5, CFL1P1, AC098850.2, ACTMAP, CYP20A1, IBTK, UBE2D1, LINC00881, ATRNL1, KCNN4,
KLRC3, RAVER1, DST, H1-4, ALKBH4, ENSG00000237590, TAF5, FAM120C, FTO, AC130404.1, TBC1D23, SPOPL, MYO15B, DDX47, CELSR2, IL5RA, CHMP4C, SLC16A1, ACBD5, ENSG00000270761, PREB, LIG4, NQO2-AS1, STX5-DT, VASH2,
LOC105375972, RPS21-DT, C12orf75, MAP2K3, AC079171.1, NPAS1, JOSD2, FAM110C, ROBO1, ALCAM, MAPRE2, TGFBR1, LOC124900268, LGALS1, AC008494.3, VIRMA, HIPK3, RLIM, MIR5787, FAM193B, AL024474.2, ENSG00000253173, MTX1, IGF2BP1, ENSG00000260766,
LTBP3, ANKRD46, ZNF490, ORAI2, ENSG00000225486, MIR325HG, RRAGD, PPP2R5D, TMEM254, PPIP5K2, ERMP1, ZNF474, CCDC127, LMO1, TMC6, MSLN, TGIF2-RAB5IF, ENSG00000230046, CCDC15, DNAJC13, AC074044.1, LOC105274304, ENSG00000266208, MYO18B, ZFAND6,
SIK2, FMNL2, NHP2, ARRDC3, THADA, AL133551.1, ENSG00000283430, DOCK10, ENSG00000271888, AL160291.1, CD99L2, ZNF214, TTLL1, SNORA26, OR4D10, AC099329.1, IFT140, WARS2, LINC01275, MIR5188, NR4A2, MBNL3, ADAMTS17, NDUFS6, H3C10,
ENSG00000258691, ZPBP2, GAPVD1, B3GLCT, AP2S1, TPRN, COL19A1, ENSG00000229761, ADAD2, THUMPD2, PDE2A-AS1, AL109935.1, NARF, ENSG00000277828, ENSG00000257221, CD9, ENSG00000272931, AL135905.1, PMM1, CASP8, DNAAF11, ELOVL5, IFRD2, AC092295.1, RPS24,
TRAPPC14, POLG2, HOXB6, POLQ, ENSG00000234336, NMB, CXorf58, POM121, ENSG00000236085, CFAP73, TUBB8, AC093916.1, PDXDC2P-NPIPB14P, TRIM3, AC060766.6, ANP32E, PARP3, PSMD11, BCAS2, ENSG00000235501, RAB33B-AS1, CILP2, SNORC, SERINC1, LINC00467,
UNC5B-AS1, ANKRD26, NXN, SUSD1, ZNF8, LINC02569, AC110058.1, TRAF6, MTIF3, LOC105373888, LCMT1-AS1, ENSG00000267332, ENSG00000277465, MARS1, ZNF583, TAF9, UST, CDK13, AC007663.3, YJU2, COPS8, SPHK2, LMAN1, GTF2IP4, RPL36,
NBEAL2, MMP28, TRBC1, GNAZ, AL138899.1, SNRPD2, AC018450.1, RGMA, STAM, PSMD5, APOL2, ENSG00000250770, ENSG00000229092, ENSG00000230140, MTHFD2, LOC100421074, UIMC1, ENSG00000237021, NPW, ZNF738, SLX4IP, FBXL3, ATP6V1H, FGFR1, MIR3142HG,
WEE1, CCL5, ENSG00000253952, PPM1L, SEMA4F, ERCC8, PLAT, MIDN, ENSG00000271853, ENSG00000238123, CCDC77, ERMN, AC121761.2, PARVA, PRB2, CIBAR1, CHRNA6, PNRC1, ENSG00000254553, ARHGAP11A, B3GALT4, ENSG00000240875, SLF1, VPS33B-DT, EPYC,
TOX, DIABLO, NDUFA8P1, MAP4K1, TMED8, RALGAPA1, CLOCK, TRIM62, C1orf21-DT, SYPL1P2, SLC22A15, HNRNPR, AFTPH, SNX25, AUH, UGDH, OSBPL9, DNAAF10, HOXB7, ENSG00000281311, ZNF20, TSPYL4, ENSG00000141858, LAMB1, LOC124901527,
EYA4, ARMH1, SDHAP1, ENSG00000251675, ENSG00000276991, IFI16, LINC02951, ARIH2, ENSG00000280277, TMEM67, AP003119.3, AC100821.2, OSR2, APH1A, ENSG00000247199, ENSG00000228791, RNU6-301P, SCARF1, TPRKB, B4GALT3, BSPRY, ENSG00000233047, ENSG00000234062, HPS4, ENSG00000255992,
LPIN3, PWP1, CMC1, CBLN2, MTCO3P12, SUFU, AMMECR1L, CENPI, AC025437.4, CDR2, USP46, MIR3918, DCDC1, SYPL1, SEPTIN9, TSTD1, CCL3L3, MKLN1-AS, C19orf53, ENSG00000226819, GBE1, LAMTOR3, ENSG00000256500, RN7SL394P, MSH5-SAPCD1,
ASCL5, UBXN6, ENSG00000182912, ENSG00000232909, STK11IP, MGLL, MRPS16, ENSG00000270149, FLRT3, TOMM40, RAB14, PARP16, HOXB3, EMC1-AS1, GATA3-AS1, PLEKHG3, NT5C3A, SAXO5, SNAPC3, CCDC43, OMA1, RNF138, PSMD8, LINC01941, HNRNPF,
TRAV14DV4, CD55, POU3F1, NLN, OR1F2P, CLPTM1L, ENSG00000248415, HK2, ENSG00000254678, NRXN2, ENSG00000233098, REM1, RPL17P2, MDP1, ENSG00000282827, RNU7-183P, ODAD4, SOCS1, INTS2, PARP11, AC010735.2, ENSG00000276116, TBC1D8-AS1, ZDHHC6, SH2B1,
SIPA1L3, SCUBE1, VMP1, RPS17P1, PABPC1, AC068205.2, ENSG00000229862, CCDC167, KRTAP4-9, DICER1-AS1, CHMP2A, PEX12, ATP2A3, PHF11, ENSG00000254635, ZPBP, AL450344.2, LINC02245, VSNL1, ENSG00000225770, RN7SL638P, SNAP23, RPL17, FUBP1, RNU6-968P,
NUDCD3, IFIT1, ENSG00000225422, PDF, ESRP1, KCNA3, PPME1, GRAMD1B, SPOCK3, DOP1A, TRAV12-2, MIR1322, DDI2, ENSG00000225760, CRPPA-AS1, MYL6B-AS1, INTS6, NOXA1, XAB2, SUGT1, TRAPPC1, ZNF407-AS1, POLD4, ENSG00000260992, LOC105372430,
TFEB, TRIP4, NCKAP5L, LIME1, SLC41A2, LINC01703, YBX1P9, CNOT6L, ENSG00000232605, MAP3K8, FBXO34, IRAK4, AC024267.6, GALNT6, NOA1, RTN4RL2, CWC22, SCIRT, CCNB2P1, NBPF25P, LIPE, PPARGC1B, ZNF695, RELT, CSNK2B,
RPS27A, GAR1, PLD3, ACAT2, BSX, ENSG00000225098, ENSG00000229947, ZNF148, CAMTA2, HCP5, ENSG00000237978, RNASEH2A, GRHL3, EPRS1, FBXL2, EIF2S2, AMOTL2, RIMOC1, TXNRD2, RNU6-1167P, MIR155HG, ZNF281, MEGF8, PRH1, SCTR-AS1,
RAD18, ENSG00000203709, ENSG00000214826, EZH1, BUB1, PIAS2, RN7SK, CRISPLD2, JUN, XRCC1, MACO1, MIR548AQ, AHNAK2, TBCK, SLK, ARHGEF7, ENSG00000225975, RNA5SP442, LTV1, ZNF112, BTBD3, TAF13, CDH13-AS2, ZNF217, ENSG00000227634,
C1QL4, MYSM1, COMMD10, CUL1, MTHFSD, LOC124900529, CDK8, AC118553.1, AL031773.1, AC139530.1, ALDOC, CARS2, GKAP1, PRDX3, ENSG00000272562, AC006299.1, ECI2-DT, STAT1, MKS1, SMG9, TRIM25, STAT6, TRNP1, POLR2H, ENSG00000251298,
LINC01327, TBC1D13, AL162385.2, RNU6-951P, C19orf25, USP38-DT, CDK6, DELE1, LOC124905134, STX3, MUC1, SURF4, SLC33A1, ENSG00000224786, EFR3B, ENSG00000266304, ID2, CCNH, ENSG00000223398, ENSG00000228161, COA8, SND1, AXL, HERC5, ZMAT3,
HMGB1, JAKMIP1-DT, DERA, SAMD9L, AC079949.2, DHX58, PDCD4, TMEM9B, VNN2, NOP56, DSC3, ZMYND12, ENSG00000280530, ENSG00000251317, GON4L, RNU1-8P, TTC12, LOC284788, DDX27, SCAI, LDLR, ENSG00000233825, SUPT4H1, TMEM11-DT, ZNF518B,
SLX4, CNBP, H2AC16, GZF1, EIF1, STX7, RECQL, LINC00682, SLC7A11, MT-TP, CD99P1, IFT22, BPNT1, AC020658.4, RRS1-DT, AHSA1, GRK3-AS1, GALNT9, ENSG00000223635, FAM167A-AS1, ENSG00000270748, CAND1, ZNF425, PRKD2, AMZ2,
SMPDL3B, TMED3, ENSG00000234142, ZNF576, PEX39, EPS8, HCFC1, LGI4, SNHG5, LZTS3, NEURL3, PRR3, AL355297.3, AP5S1, TP53BP1, ZNF765, GTPBP2, DNMT3B, RNASEH2C, ENSG00000269307, ZP1, PIP4K2C, ZNF221, PTGES3, NBN,
GABPB2, SYT14, MAPK8IP1, SNORA63B, IGKC, MRC2, PAQR4, REEP2, EXOC5, DUSP2, ZNF774, PRXL2C, R3HDM4, ISY1-RAB43, ITPRIPL2, PRKCSH, SYT12, UBE2C, TRAJ58, EME2, LYRM9, ATOSB, USE1, PRKAR1A, AC004522.3,
FAM234A, RUVBL2, PQBP1, RNU6-1091P, SNHG20, ZNF732, RNU6-119P, HDHD5, RTEL1, LINC02331, ATE1, PIGG, KCNQ2, NECAB3, CCDC34, SLC25A45, PEX13, ENSG00000272894, ENSG00000274760, ZMAT2, PSEN1, CSTPP1, NINJ1, MOB1B, AC090587.2,
IGLV3-25, RAD51C, ENSG00000252284, CLTC, TSNAXIP1, IFITM3, DPY19L3-DT, TNFRSF10B, AC009093.4, CCM2L, FBXL15, VPS13C, CAPN3, UBAP1, COX20, ENSG00000270269, ABRACL, D2HGDH, MPG, PPP1R18, STRN3, SPX, DCAF5, P4HA1, XTBD1,
RAD52, HENMT1, GEMIN5, CORO2B, ENSG00000234099, AC087239.1, OLMALINC, PLOD2, ENSG00000278900, NBPF14, ZNF169, TSGA10, ENSG00000259316, ENSG00000227295, MIR3189, CHERP, ZNF876P, KANSL2, TMEM106A, DESI1, IL34, SNAPC4, LIAT1, ZNF160, GFPT1,
IMPDH2, ENSG00000280440, ENSG00000233975, ENSG00000198277, SNRNP35, VTI1A, ENSG00000219682, NDUFV1-DT, RPP38, MROCKI, CCDC62, ZNF678, IL17C, UTP15, ENSG00000224157, GTPBP8, ZNF696, TMEM170A, RPL23AP42, PTPRA, FKBP3, ENSG00000280778, MSANTD3, INTS6L, NKX6-1,
RNU6-820P, ENSG00000229747, SLC30A5, COG1, ENSG00000242242, AL137856.1, DHRS3, ENSG00000215067, EXOSC6, LSM4, ENSG00000164053, IRF2-DT, SH2D7, VKORC1L1, FGFR1OP2, IL6ST, SMIM10L2A, KLKP1, AC093388.1, TSLIG2, ENSG00000213888, ISG20L2, APLP1, NRBP1, C11orf52,
GINS1, ATF6B, ENSG00000283549, LINC02324, DNAJC28, COX7C, CCDC110, NPHP3-ACAD11, TMEM63A, LRRC3, MINDY4, LETM1, PCNX1, MPZL1, EXOSC8, AC008572.1, LARS2, HIKESHI, UBTF, ATMIN, MOSPD3, ENSG00000234515, ARHGDIA, SLCO2B1, CCL22,
JARID2, GPHRA, ENSG00000249623, ENSG00000248050, PIK3CD-AS1, ENSG00000253882, AC060765.1, GINS3, ENSG00000266575, FYTTD1, ADGRG1, SP4, DUT-AS1, LYPD8, LINC00343, OTUD1, ENSG00000185607, GBA1LP, ENSG00000275038, WARS2-AS1, OTUD3, EIF4ENIF1, POLL, RPL7P24, BAIAP2L1,
MCL1, AC090948.3, UBA5, NPM2, STMN3, FLT3LG, MPP1, AK9, LRIG1, MAST3, AL513320.1, AARSD1, OR2L3, TRAJ21, TAF6L, MID1IP1, CAMSAP2, ZNF587, ENSG00000240790, KIAA1549L, PNO1, IL4I1, ZNF354B, ZNF441, SH3D19,
PPP1R14B-AS1, EFCAB11, SCPEP1, SNORA21B, GTF2IRD2B, CD101-AS1, EVA1B, WASL, LRRIQ3, TMEM205, ABL2, GRM7-AS3, ENSG00000063587, PICSAR, KCNN1, ENSG00000124224, ENSG00000234685, ATM, LOC101927609, STK32A, TMEM161B-DT, OSBP2, SPAG9, RPS28, EMILIN2,
ZKSCAN3, RPL17P41, ZNF227, RELB, ISCU, INHBA, ENSG00000233547, WNT9A, PDGFB, ENSG00000232445, HARS2, SDHAF2, CCNT2, ENSG00000235371, ADPRS, GNG12-AS1, LOC124901990, AC126696.1, CDH22, ZNF143, MIR548AS, IGKV2-30, AC020659.2, CCNL1, ATG3,
FZD8, SKA3, AURKA, PGBD5, HAAO, GOSR1, ENSG00000230955, PCDHGA1, OCIAD1, GUF1, UQCRC2, MX2, CCDC177, ENSG00000259712, ENSG00000267751, MYRFL, PHAF1, CRAT, HOMEZ, OR13D3P, AC092120.1, SLCO5A1-AS1, ENSG00000158169, ENSG00000269921, MYL12-AS1,
TBC1D8, AC243829.1, RPS16, ZNF555, KANSL1-AS1, MTRFR, ZNF222, ST3GAL1, PARD6B, RUSF1-DT, TLDC2, CDC25C, AC103564.1, RPL23AP81, MAML2, ALG10B, HLA-DMA, TXLNG, ENSG00000279753, MTUS1-DT, PRIMA1, CS, EP400, TPM4, MIPEP,
TMEM272, TRIR, SCN3A, DLL4, TRIM59-IFT80, GATA6, SFT2D3, EIF3L, OR4R3P, DOK7, DLGAP4, MRPS18B, LINC01914, RPS27AP6, SRP19, NAIF1, ELAC2, RPL36AP11, AC243585.2, CCDC184, DLD, CDK19, DCUN1D5, ZMIZ1-AS1, PRMT2,
HACD2, ECHDC2, SAT1, NGEF, SEMA6A, C5orf22, HSPB9, KIF18B, POT1, NANOS1, KRT80, FAM221A, ENSG00000239332, PLCB2, AC016831.1, VMA21, RN7SKP114, MIR181A2HG, AC090425.3, PRKD3, KCNB1, PPP1R3B, MIR3926-2, CDKL2, ENSG00000272192,
WDR41, POGLUT1, ENSG00000271484, STAP1, FN1, ENSG00000225205, NHLRC3, AL356019.1, DCUN1D3, LOC100996660, AC073046.1, VWA8-AS1, CEP128, ENSG00000283202, FERMT3, RHOT1, AL590714.1, ENSG00000270069, PIAS4, ACTN1-DT, TRMT112, GUSBP11, NEIL3, ENSG00000239985, VPS13A-AS1,
PEX6, HOXC-AS2, LBH, RNU6-695P, KANSL1L, PPP1R12A, HAUS7, CPAP, TNK2, C1RL, UXT, DAGLB, WDR13, ABCC1, RNU5E-1, NANS, CPPED1, SYNPO2, AC009088.2, VPS35L, MIA3, PJA1, EXO5, WARS1, ERBB2,
TRBV14, PCDHGA11, AC125613.1, FAM89A, RAB3IL1, SMCO4, ENSG00000254842, EXD1, OTOR, LINC00667, GSTK1, GUCD1, MIR5087, CYP1B1, PEF1, ELMOD1, ODAD1, OR51B5, TOR4A, SHOC2, OSBPL7, IPO9-AS1, TBC1D24, MROH6, C3orf49,
JADE2, SP7, ENSG00000235015, TMEM267, AKR1A1, KCNH2, AL512604.3, RPL19, POLR2D, LOC124909376, BICD2, CD70, COA5, LYNX1, SERTAD3, PIR, CD59, GPRC5C, LOC101929698, H2AC14, SMIM20, LONRF1, AL122125.1, KIF14, ZC3HC1,
JPT2, GLOD4, NEIL1, TTC14, VEZF1, PRPF8, CARS1, FLI1, TMEM191A, SNHG7, BCL2A1, ENSG00000255517, USP53, IFIT5, AL359397.1, SPMIP2, ENSG00000245958, CACHD1, LLPH-DT, ENSG00000262408, DYNLL2, FUT8, EMC7, ORMDL3, PSKH2,
GRPEL2, NAT1, LIMD2, AC108472.1, SACK1D, FOSB, C5orf15, COX14, UNC119, PLPP1, TTI1, HEXA-AS1, RABGAP1L-DT, ENSG00000204055, ZNF606-AS1, TMEM14C, LPIN2, POLR1E, UNC5B, ENSG00000250760, HNRNPLL, KLHL14, CSHL1, MTR, GCLM,
ZBP1, OXSM, RPL23, RN7SL525P, DRAXIN, AC114489.1, AL117332.1, PES1, PSD3-AS1, NEMP1, TMEM200A, PACS1, ABI3BP, CHMP4A, RNU4-2, FKTN-AS1, RNVU1-21, WIPF3, CD180, MAPKAPK2, CENPE, ENSG00000269403, ARHGAP1, PPM1H, DSG3,
ENSG00000280331, LOC105376892, ENSG00000280890, ENSG00000243024, LOC105370532, MYH10, AKIRIN1, CHST12, ZNF513, MIGA1, ENSG00000188002, ZNF500, SH3BP5L, FABP2, MCUB, AC108463.2, FZD9, LINC01258, ASB13, ENSG00000182621, TMPPE, FBXL19-AS1, NCBP2L, FHIP2B, AC091062.1,
H2AC17, ZNF16, SF3B3, CEMIP2, RGCC, AL137802.2, LIN7C, SLC2A3, BCCIP, CIAO1, AHCTF1, TMEM79, OPHN1, COP1, MRPL17, IFT52, SNX15, INTS9, TPM3, TTC23L, TRAV41, ENSG00000273432, DANT2, ZNF550, AC145285.6,
H1-5, MAP3K11, BMAL1, DCDC2, DNAH6, ENSG00000259132, DMTF1-AS1, TEX26-AS2, RFK, TACC1, PPM1K, PRKCQ-AS1, SMIM26, MIR194-2HG, AL008635.1, ATP5MC1, Telomerase-vert, CAV2-DT, TMEM38A, IRAG1, LINC01902, CREBRF, RETREG1, ABTB3, GARNL3,
PSMG3-AS1, RPL38, AC008652.1, ENSG00000220695, THAP6, OR14J1, ENSG00000236514, CYLD, SLC2A11, MORN1, TPCN1, AC005786.2, MTERF4, DTWD2, ENSG00000279069, ENSG00000228144, WHR1, SNHG16, AC104695.4, MIR4539, SNORD114-27, ENSG00000213204, MBTPS1, SLC39A4, Z98749.1,
KREMEN2, ABLIM2, SNORD104, ENSG00000214222, SNORD72, THAP11, RGS10, RNU5E-6P, NIFK, PIANP, STYXL1, IGF2BP3, HRK, PFDN1, RNF38, TSLIG1, ENSG00000228941, IKBKB, ENSG00000234784, SPRED1, ENSG00000256379, AC004825.2, MARK4, AC135050.5, SPSB3,
MIR2113HG, RPL36A-HNRNPH2, RN7SL98P, PRMT5-DT, TMEM266, PAK6-AS1, C8orf34, CCDC192, NFKB1, AC010336.6, RRAS, ENSG00000239944, BRK1, TTL, RPL29, SLC4A2, MIR6790, SALL2, MIR3165, N4BP2L1, LINC02579, ETNK1, VPS37C, ENSG00000255198, KRCC1,
ENSG00000273046, SMARCE1, ARL5B, ADAT1, TMEM41B, ENSG00000267384, STX17, DPP9, FGF7, SNORD59A, BANF1, ENSG00000265257, AC138393.3, SLC51B, AP1S2, TOP1, ENSG00000233840, MYCBP2, CLPSL2, SEPTIN7P13, ACSF3, TAF12, GDF9, SLC41A3, MGC16275,
DPY19L4, SNORD2, LINC02985, AC097372.1, URAHP, ERVMER34-1, KLHL9, PLK3, DOCK7, ARMC7, TRAJ47, AC073127.1, AC010976.1, CLDN14, LINC01629, CFLAR, CDCA2, MT-TH, SNORD13, POLR3G, ZNF655, PPP2CA, ENSG00000269026, ENSG00000269243, KYAT1,
ENSG00000240429, SEMA3B, CAMTA1, KRABD4, C2CD4A, ZNRF1, NUDT9, AC022098.2, ANKLE2, GHRHR, LINC00896, ZNF775, BCKDK, AC130371.1, SELENOM, ABHD4, AP003181.1, EGR1, RRN3P3, RBM41, ENSG00000226419, LRRC51, LAS1L, LOC100289230, ENSG00000232917,
ENSG00000260778, PTPRJ, ADGB, FBXO8, METTL23, ASAP1, FAM167A, HDAC1, DENND1A, RPL23AP82, RPS15A, DPP3, CDCA4, LONP1, HYAL3, ENSG00000227946, LBHD1, TMEM222, PNRC1-DT, ASAH2B, OTUB2, DUSP23, H4C3, POLE3, AP001453.1,
TMOD2, PGM3, BAG5, RPL9P3, TSKU, ZBTB45, SLC17A5, AL354919.2, ZNF84-DT, ABRAXAS2, PSMB9, PLGRKT, SRPK2, CDK1, PACSIN3, FBXO32, MAN1B1, PSMC3, RBM20, ENSG00000226853, SLC22A23, PCNA, OSGEP, FASTKD5, ALPK1,
METTL6, RND2, TMEM147, NOP10, KLK8, RDH10-AS1, PYCR1, CASP6, PIGU, PTGES3L-AARSD1, IFNA21, ZNF511-PRAP1, MIR3684, ACSS2, ACTR3B, ENSG00000233578, AC125494.1, ENSG00000223828, SAMD9, TRIM6-TRIM34, LRRC36, ARMC5, ENSG00000259775, TSPAN15, NEU4,
ENSG00000267519, ENSG00000218300, ZNF689, SLC35B3, ASB1, ZBED5, ZNF562, ENSG00000267335, SNAPIN, INSIG1, HSD17B10, PLPP6, LINC02436, LYST, KLHL36, LINC01180, COPS3, KMT2D, LZIC, ENSG00000259843, PAIP2, MED24, LMNB2, ZNF248, ZFX,
SLC28A2-AS1, HMG20A, RPL4, RNF31, PIM3, ENSG00000231160, MAP3K12, RSBN1L, UBL7, GNA12, BTN2A1, ADGRA3, SF1, LINC00886, ENSG00000245750, MYORG, TRAV31, DNAAF8, CLIP1, XRN2, MLLT1, NKX3-2, ATXN3, RNF14, CCDC63,
GGN, ZFHX4, GEM, ENSG00000258674, CTSS, LINC01970, BTRC, ENSG00000196096, PRPF39, EEF1A2, WDR33, FARP2, ENSG00000202093, ENSG00000259059, ENSG00000282278, AC093010.2, ISY1, TBC1D31, MDH1, ENPP3, ABHD3, DAP, RN7SL344P, AP000864.1, LOC124900306,
YBX2, NOC2L, NUS1, ENSG00000259117, ENSG00000213003, RNF40, BTBD10, ENSG00000269533, AKTIP, AC022364.1, EAPP, ENSG00000230084, IFT46, IGKV4-1, ENSG00000227486, MCF2L, VWA7, ZBED5-AS1, SYNJ1, PTK7, PKM, LSMEM1, NIT1, MED31, GTF3A,
FLVCR2, ENSG00000279029, PTGER4, AC004584.1, PLEKHJ1, REX1BD, AC211476.2, LRRC52-AS1, ENSG00000230641, CNGA4, MILR1, ENSG00000279587, PIGN, ENSG00000279164, PET117, ENSG00000272259, GOSR2, EFR3A, ADORA2A, SMC6, AC010883.1, DUSP3, LOC105376314, COX6C, SLC4A11,
GRB7, FBXO43, ENSG00000248503, EGOT, ALYREF, RPSAP36, ELK2AP, STRBP, MED20, PDLIM4, MMP25, WWP1-AS1, AC096920.1, ZNF585B, PLD2, ARVCF, CASC2, RGS3, YME1L1, RAB5A, ELL, MCM6, TRIM41, LINC00327, SZRD1,
RABEP2, NEIL2, ASPHD1, PDP1, NCK1-DT, TRAJ12, RAB22A, DNAH3, AC134349.1, LOC124900414, CALB2, WDR35-DT, RO60, RNF6, NIPBL, AL359636.1, AFF3, AC067750.1, PGPEP1, DISP3, NDRG4, MRPL28, MAP1A, MLLT3, STXBP1,
ANKRD22, TRBV9, IFNA4, FOXD1, ABCB9, ATRAID, GLG1, FGF20, PPFIA4, FUNDC1, MEGF9, EEIG2, FAR2-AS1, WHRN, ENSG00000253695, TSN, TICRR, ENSG00000237436, KCNK1, ARHGEF26-AS1, AC007950.2, ENSG00000272662, RGL1, SPRTN, TTC9-DT,
ATG7, AVPI1, AC084018.1, ELMO1, MED13L, PALM3, ZNF7, ZNF572, MRPS5, ABCB7, PRPF38A, ETFDH, PODXL, DGLUCY, ATG2A, VAMP4, SLC30A6, BNIP1, HCFC2, RN7SKP273, LINC02898, TRAF5, SNORA16A, MIR7-3HG, ABLIM1,
CAPZA1, DHCR7-DT, SVOP, SMARCB1, EPC1-AS1, LAMB2, SIGMAR1, SPRING1, FGL1, LOC124900193, UBE2Q2P1, WDR93, MYO1G, RCC1, KTN1-AS1, C14orf132, SPP1, RTBDN, CNST, ZNF616, LTBP1, ENSG00000200895, NIT2, SMIM2-AS1, UBE2Q1,
DNAAF9, THOP1, DIAPH1, LOC124906209, PLCG1, TTC8, ENSG00000216331, MAN2A1, ENSG00000279035, LINC01770, CDC6, ENSG00000253981, SETD6, CREB3, ENSG00000249582, NME1, RNU6-476P, LINC02987, CREB3L4, BST2, ZBED3-AS1, SIX3, PTP4A2, ENSG00000262099, CLNS1A,
ENSG00000270419, MIR6871, ABHD6, RPP25, UCHL5, AC110769.2, LLGL1, VPS72, LOC100507250, PWP2, LOC105369167, RNU6-610P, MIR4519, MAGOHB, HLX, FABP5, NUF2, ARHGAP11B-DT, NDNF, ZFAND3-DT, NPLOC4, MYC, CCT8, FHOD3, LRSAM1,
FAF1, RN7SL736P, NUP50, MIR3188, TOLLIP-DT, PPM1M, TOMM40L, JUNB, SLC49A3, RNU6-269P, NFS1, BROX, CTNS, DHDDS, LOC112268410, NMD3, ZBED11, OAZ3, RAB40C, NBEA, ENSG00000233275, TESK2, RUSC1, TREX2, LINC01215,
UBE2F-SCLY, TPK1, SLC2A9, KDM3B, CIAO2B, AL158211.4, NKAIN4, FBXW2, PHACTR2, FMNL3, ZNF682, DCTN6, IFT74, RNU6-337P, TLE6, RPF1, AL360182.2, ENSG00000273249, RPS3AP7, IQCH, ENSG00000280177, ONECUT2, SNORA24, ENSG00000276784, SON,
NOP2, RNA5SP168, MEF2C, MIR1258, HMOX2, KLF13, MDH1B, ZC3H12D, LINC03133, SKIC8, TYRO3, SLC15A3, TM4SF19, SIAE, MTCH1, FCRL4, IGSF3, MUCL1, EMSY, KLHDC9, UQCRH, HECTD3, AFG1L, ENSG00000261067, SPINT1-AS1,
THRB, TMEM52, EIF4A3, COG5, RPS6KA4, TSG101, ACAD10, MTCL2, RNU6-8, AC009686.1, CFAP77, SRSF2, ANKRD23, ZNF684, ENSG00000254762, RPS5, STAT5A, CEBPZ, PSMA6, RWDD2A, MIGA2, ENSG00000225938, AC005757.1, DR1, TFR2,
LINS1, ACBD7, SYNE4, LINC02760, ENSG00000283332, TTLL5, MIS12, GLIPR1L2, ZNF830, STT3B, AC087623.3, MIR16-1, UBAC1, PABPC4, LOC100533708, POR, CISH, AC079414.3, ENSG00000226386, NONO, RAF1, AC126763.1, SNORD36B, ENSG00000257062, YTHDC1,
USP5, CRBN, PYCR2, CCDC13, ZBTB16, DUSP28, NASP, PIK3AP1, USH2A, ENSG00000280194, ENSG00000260774, CCDC146, ACAA1, MTF2, UQCC1, ENSG00000218018, CCZ1, VPS35, B4GALT5, LOC101927495, UBE2Q2, CLECL1P, MATCAP1, YY1AP1, PIK3CD,
CYCS, ZFPL1, ZNF789, BLK, ENSG00000260874, PSMG2, AL691403.2, DRC12, PDK1, YIPF6, VPS53, AL110115.1, CCDC25, PSTK, HLA-F, CFAP20DC, HSD17B11, MIR6738, PPEF1, GSR, DHODH, ABTB1, MIEF1, RN7SKP11, GRPEL1,
ZNF25, ATOSA, BBOF1, OAS1, ZNF564, CBX7, AC100774.1, ENSG00000267532, ASH1L, ATL2, FAM157A, ATXN7L1, WDR24, OR51B8P, RPL23AP41, PFDN4, ABCC11, CLEC4OP, FAM149A, KDSR, ETS1, EXPH5, ENSG00000281741, ENSG00000198106, GLI1,
DONSON, MMADHC, LOC105370103, CPEB3, ENSG00000261202, LINC02522, RPL7L1P9, FBXO9, TMEM225B, LOC124900422, SPIDR, MACIR, SHC4, BCOR, CFDP1, ATXN7L3B, SNUPN, SNORD46, KANTR, CCDC14, MTTP, TTC23L-AS1, MAN2B2, ZNF503-AS2, DYNLT2,
AGPS-DT, PTRH1, TADA3, ENSG00000280321, NCOR2, ATP6V1B1-AS1, OSBPL10, ANAPC1, DENND11, GATAD1, FXYD5, UBXN11, ALDH3A1, LINC01359, RAI1, ENSG00000259687, KLHL13, ZC4H2, TAF9B, DENND4C, PAGR1, H4C1, RASGEF1B, TELO2, C5orf34,
SMG8, OSBPL9P5, N4BP1, UBQLN2, ENSG00000253660, TRAM2, ENSG00000253445, BCLAF1, RNU5B-4P, UVRAG, ENSG00000249112, SAMD12, EP400P1, LOC105375523, ZNF322, PSMD12, COL13A1, LOC100505942, PRSS16, ETV2, KNSTRN, ENSG00000279513, ZBTB22, SDE2, NCBP3,
KCNK6, CACNB4, NKTR, MUL1, RESF1, RNF175, PCGF3-AS1, MASP1, DNAAF6, HERPUD2, MRPL15, ZDHHC14, PPP1R9B, TMEM145, ASB7, FLYWCH1, KLHDC10, GART, BAHD1, NAA35, AC124067.4, ENSG00000232624, ENSG00000239911, SLC25A38, RBM7,
AKNA, AC027682.4, MAP3K9-DT, JTB-DT, POLR2C, TBP, CHID1, AC022706.1, RASGRP4, ENSG00000264388, FAM91A1, ZNF598, GPRC5B, GYG1, EEIG1, TXNDC16, LATS1, CD83P1, SLC9A8, ENSG00000279821, C6orf120, OIP5-AS1, SGPP2, RHEBL1, CSTF3,
TAP2, CACUL1, ERCC3, NLE1, ENSG00000213160, ENSG00000272556, CCDC148, ENSG00000229666, ACADL, SNORD21, LAGE3, OXSR1, DHRS4L2, ARHGEF17, AP001363.2, DARS1, ENSG00000268230, NGRN, ROM1, ENSG00000279329, CABP1, ENSG00000271022, LOC105372710, PINLYP, ENSG00000246889,
RN7SL672P, ENSG00000279605, CCNG1, OR5AL1, TAF15, ENSG00000283515, WDR26, TMEM109-DT, TM9SF1, HNRNPUL2, SYPL2, NEK9, PUS10, SLC35F3, MICA, ENSG00000280379, MAPT, FN3KRP, MYLK, POP5, ENSG00000238344, GDF5, LOC105370969, ARMC10, ENSG00000272617,
SNORA6, LCP1, CD163, ENSG00000272384, AC087276.2, ENSG00000270177, ENSG00000266913, FHIP2A, LNX2, TPPP, S100A11, ENSG00000239523, RPS6KC1, PGAP6, ENSG00000232504, RING1, GGCTP1, NPNT, MREG, ENSG00000267001, LOC100287856, LINC01864, PMPCA, UPF3B, ENSG00000228839,
INTS14, TRIB2, PLRG1, GK, PRCC, TRAPPC6A, CYP26B1, TROAP, SNAI3-AS1, AC008608.2, AL023803.3, PTPN21, HAVCR2, KANSL1, CIZ1, SUPT7L, STXBP5L, SNORA57, ZNF230-DT, TXLNA, SCAANT1, PEX11B, ENSG00000279601, TMEM92, SLC25A46,
FAM76A, GUSBP2, IL12RB2, ENSG00000279392, MRTFB, LIN37, TRIOBP, KCTD2, MIR4664, ENSG00000225173, MANEA-DT, ENSG00000258384, HSD17B6, DHX15, AC098934.4, FOXRED1, P2RY11, RPS10-NUDT3, RN7SL692P, PHF13, NBEAL1, AOX2P, FTCDNL1, RNU6-550P, SPON2,
ENSG00000279827, LINC01504, ENSG00000230731, PRELID1, SNTB1, PHF23, ATP5PB, GALNT14, RSU1, PCGF3, EDF1, PHF20L1, DDHD2, HLA-DMB, MRRF, C17orf100, LMCD1, PDE9A, COX10, CDC26, ENSG00000272524, PDK3, ENSG00000214534, NPHP1, GLTC1,
PRPF40A, ENSG00000230658, TIMM44, MEPCE, ABCC2, SERPINB7, PGAM1, RTKN2, CREB3L2, ALDH9A1, WWTR1-AS1, PIK3IP1, AC092720.1, HELZ2, C19orf48P, TYK2, LIN54, ENSG00000257718, ENSG00000216378, ENSG00000232912, MED6, HOXA10-HOXA9, ZNF821, SNX1, SLC29A1
